# TFIIH-class transcription factor complex binding

Organism: Aspergillus nidulans FGSC A4
Source: Gene Ontology annotations
Aspect: molecular function
Evidence codes: IBA biological aspect of ancestor

Binding to a general RNA polymerase II transcription factor belonging to the TFIIH complex, one of the factors involved in formation of the preinitiation complex (PIC) by RNA polymerase II.

Genes annotated directly (1):
- ANIA_05498 (transcription factor TFIIE subunit TFA2): contributes to, IBA

Identifier: GO:0001097
Synonyms: TFIIH-class transcription factor binding
Parent terms: is a RNA polymerase II general transcription initiation factor binding
